Organism: Homo sapiens
Source: miEAA, GO Annotations indirect mature

microRNAs (25):
hsa-miR-1271-3p hsa-miR-202-5p hsa-miR-20b-3p hsa-miR-214-5p hsa-miR-329-5p hsa-miR-3692-3p hsa-miR-374c-3p hsa-miR-3910 hsa-miR-4257 hsa-miR-4266 hsa-miR-451b hsa-miR-4695-5p hsa-miR-4779 hsa-miR-550a-3-5p hsa-miR-550a-5p hsa-miR-564 hsa-miR-5690 hsa-miR-605-3p hsa-miR-634 hsa-miR-6514-3p hsa-miR-665 hsa-miR-6767-3p hsa-miR-6811-3p hsa-miR-6847-5p hsa-miR-7977

microRNA set: negative regulation of guanylate cyclase activity (GO:0031283)
